increased vertebrae number
Mus musculus (genes given as human orthologs), Harmonizome dataset MPO Gene-Phenotype Associations

Link: http://www.informatics.jax.org/searches/Phat.cgi?id=MP:0004644
Set type: phenotype
Association: gene-phenotype associations from phenotyping studies of knockout mice
Measurement: association by various assays depending on phenotype

Genes (29):
- BRDT (bromodomain testis associated)
- DUSP4 (dual specificity phosphatase 4)
- HOXA10 (homeobox A10)
- PCSK5 (proprotein convertase subtilisin/kexin type 5)
- SLC44A5 (solute carrier family 44 member 5)
- RPL38 (ribosomal protein L38)
- OAS1 (2'-5'-oligoadenylate synthetase 1)
- NPR3 (natriuretic peptide receptor 3)
- EFNA1 (ephrin A1)
- MTA1 (metastasis associated 1)
- JMJD1C (jumonji domain containing 1C)
- MYSM1 (Myb like, SWIRM and MPN domains 1)
- SPNS2 (SPNS lysolipid transporter 2, sphingosine-1-phosphate)
- HOXA11 (homeobox A11)
- XPNPEP1 (X-prolyl aminopeptidase 1)
- CBX5 (chromobox 5)
- SLX4 (SLX4 structure-specific endonuclease subunit)
- ESCO1 (establishment of sister chromatid cohesion N-acetyltransferase 1)
- ZBTB16 (zinc finger and BTB domain containing 16)
- ASXL1 (ASXL transcriptional regulator 1)
- UBA2 (ubiquitin like modifier activating enzyme 2)
- DSCC1 (DNA replication and sister chromatid cohesion 1)
- ACVR2B (activin A receptor type 2B)
- HOXD11 (homeobox D11)
- GDF11 (growth differentiation factor 11)
- CPAP (centrosome assembly and centriole elongation protein)
- KDM7A (lysine demethylase 7A)
- TM9SF4 (transmembrane 9 superfamily member 4)
- RPL24 (ribosomal protein L24)
